microRNA set: Perp
Species: Mus musculus
Database: miEAA, NPInter mature

microRNAs (23):
mmu-miR-1192, mmu-miR-141-3p, mmu-miR-1904, mmu-miR-1906, mmu-miR-1936, mmu-miR-193a-3p, mmu-miR-200a-3p, mmu-miR-214-3p, mmu-miR-294-3p, mmu-miR-342-3p, mmu-miR-350-3p, mmu-miR-411-3p, mmu-miR-432, mmu-miR-450b-3p, mmu-miR-484, mmu-miR-493-3p, mmu-miR-495-3p, mmu-miR-674-3p, mmu-miR-694, mmu-miR-742-3p, mmu-miR-761, mmu-miR-7a-1-3p, mmu-miR-875-3p
